GO term: positive regulation of fibroblast proliferation
Species: Xenopus laevis
Database: Gene Ontology annotations
Description: Any process that activates or increases the frequency, rate or extent of multiplication or reproduction of fibroblast cells.
Identifier: GO:0048146
Synonyms: up regulation of fibroblast proliferation; up-regulation of fibroblast proliferation; upregulation of fibroblast proliferation
Parent terms: is a positive regulation of cell population proliferation; is a regulation of fibroblast proliferation
Regulates: positively regulates fibroblast proliferation
Aspect: biological process
Evidence codes: ISS sequence or structural similarity

Genes annotated directly (1):
- dhx9.L (DEAH-box helicase 9 L homeolog): acts upstream of or within, ISS
